Organism: Homo sapiens
Source: HGNC gene groups

Members (2):
- ISM1
- ISM2

Gene group: Isthmin family (ISM)
References: PMID:15194193, PMID:36611811.
Identifier: HGNC group 2232
